# rhabdomeric photoreceptor cell

Organism: Drosophila melanogaster
Source: Alliance of Genome Resources curated wild-type expression

Photoreceptor cell that contains rhabdomeres.

Genes expressed here (2):
- ifc (infertile crescent): (adult stage, immunohistochemistry) PMID:28507162
- Arr2 (Arrestin 2): (adult stage, immunohistochemistry) PMID:20869596

Further genes annotated to more specific terms (169):
veli ato Rab11 Nrx-1 oc Arr1 S spg Eps-15 Rab39 ena crp Spred jeb lama Rh7 psq ara salm ninaE mbl nonA Rab30 Bdbt Galphaq
B-H1 ninaC rho Rh3 hth Rab35 Rab23 klu sktl Rab8 Rich Rh5 inaE sens t Ten-m B-H2 hbs Sema1a RabX4 ro klg aPKC Appl HisCl1
CadN E(spl)mdelta-HLH lz seq ktub Rala mir-210 aos Cds Rab19 Xport-A Atpalpha trn Actbeta Pect Fmr1 RabX5 RabX1 rtp sNPF Galphai Clk PlexA Rab7 sdk
Su(H) Rab4 inaC ttk RabX6 run Khc CG14160 Pph13 Rab27 lola Rh2 wts melt dpr1 Wnt4 CarT ss sca sina uzip dlg1 waw Dlip3 Rab6
verm trp gogo robo3 Bsg Rab1 Rab14 crb so tgo da Rab18 caps ChAT Syn cdi ewg Delta Rab2 cry Mcm2 Cpn svp fz3 per
Rab5 fwe Rh6 Fas2 shg Bgb pros boss Myo61F Kap-alpha3 trpl dac bbg Moe Patj dve CG7985 fra Rh4 Rab3 Csp Trl norpA Rab9 Rab10
sev bi chp Act5C Smr Synj brp Crys elav dpr11 inaD stan Fatp1 bif par-6 mspo Abi spin sdt

Identifier: FBbt:00007251
Parent terms: is a light-sensitive neuron
Child terms with annotated genes: rhabdomere (25); ocellar retinula cell (14); eyelet photoreceptor cell (11); eye photoreceptor cell (152)
